Organism: Escherichia coli K-12
Source: Gene Ontology annotations
Aspect: biological process
Evidence codes: IMP mutant phenotype

Genes annotated directly (1):
- recN (DNA repair protein RecN): acts upstream of or within, IMP PMID:2993876

GO term: recombinational interstrand cross-link repair
Removal of a DNA interstrand crosslink (a covalent attachment of DNA bases on opposite strands of the DNA) and restoration of the DNA by a mechanism that involves the exchange, reciprocal or nonreciprocal, of genetic material between the broken DNA molecule and a homologous DNA region.
Identifier: GO:0036298
Synonyms: recombination-dependent interstrand cross-link repair
Parent terms: is a recombinational repair; is a interstrand cross-link repair
